# FOXD1-AS1

Organism: Homo sapiens
Source: Enrichr library lncHUB lncRNA Co-Expression
Set type: genes whose expression correlates most with the named gene across public RNA-seq samples
Resource: https://amp.pharm.mssm.edu/lnchub/

Genes (100):
PSMD2, DAPK3, GJB5, ZIC5, SEMA7A, MMP14, LMNB2, TEX29, HAS2, SPDL1, TCF19, GPR87, DUSP7, HOMER3, SH3GL1, COPS3, CKAP2L, COLGALT1, COL6A1, NKX3-2, CENPQ, SMCO2, SFN, HS3ST3A1, GAS2L1,
B4GALT2, UBAC1, ULBP2, TM4SF19-DYNLT2B, PTTG2, POLE4, HRAS, CHAF1A, ISY1, CDKN2C, PSMB7, E2F7, TMEM158, NCAPG, PRC1, PSMC3, FBXO5, MED27, CWC27, TUBA1C, WDR76, RIN1, NRM, PEDS1, FOSL1,
ACRV1, KLC3, FOXD1, CDCA5, FGF5, RNASEH2A, KIF2C, SNAI2, SERPINB7, CENPH, FSCN1, RFC4, ZIC2, SKA1, MDFI, LY6K, MAP7D1, ZMYND19, COL7A1, SHOX2, MICALL1, MRTO4, CENPO, NDC80, LGALS1,
LCTL, KRT17, FJX1, HDGFL2, YKT6, MED10, CDKN3, MSANTD3, FANCE, PHF19, SPANXN1, NCAPH2, S100A2, GJB3, APCDD1L, SPHK1, PIMREG, METRNL, CDCA4, C1orf52, ALYREF, TUBB6, FEN1, PTTG1, HTR7
